Organism: Homo sapiens
Source: Harmonizome dataset DisGeNET Gene-Disease Associations
Set type: disease
Association: gene-disease associations curated from genetic association studies
Measurement: genetic association by data aggregation from genome-wide association and other genetic association studies

Genes (52):
- ABCC8 (ATP binding cassette subfamily C member 8)
- AKT2 (AKT serine/threonine kinase 2)
- ALDH7A1 (aldehyde dehydrogenase 7 family member A1)
- APPL1 (adaptor protein, phosphotyrosine interacting with PH domain and leucine zipper 1)
- ASXL2 (ASXL transcriptional regulator 2)
- ATP5F1D (ATP synthase F1 subunit delta)
- BLK (BLK proto-oncogene, Src family tyrosine kinase)
- CDKN1C (cyclin dependent kinase inhibitor 1C)
- CEL (carboxyl ester lipase)
- CLPB (ClpB family mitochondrial disaggregase)
- CYP11A1 (cytochrome P450 family 11 subfamily A member 1)
- DBH (dopamine beta-hydroxylase)
- DNAJC19 (DnaJ heat shock protein family (Hsp40) member C19)
- FBP1 (fructose-bisphosphatase 1)
- FOXA2 (forkhead box A2)
- GALC (galactosylceramidase)
- GATAD2B (GATA zinc finger domain containing 2B)
- GCK (glucokinase)
- GH1 (growth hormone 1)
- GPC3 (glypican 3)
- GYS2 (glycogen synthase 2)
- HADH (hydroxyacyl-CoA dehydrogenase)
- HIF1A (hypoxia inducible factor 1 subunit alpha)
- HLTF (helicase like transcription factor)
- HNF1A (HNF1 homeobox A)
- HNF4A (hepatocyte nuclear factor 4 alpha)
- HSD3B2 (hydroxy-delta-5-steroid dehydrogenase, 3 beta- and steroid delta-isomerase 2)
- IGF2 (insulin like growth factor 2)
- IGFBP3 (insulin like growth factor binding protein 3)
- INS (insulin)
- KCNJ11 (potassium inwardly rectifying channel subfamily J member 11)
- KCNQ1 (potassium voltage-gated channel subfamily Q member 1)
- KDM6A (lysine demethylase 6A)
- KLF11 (KLF transcription factor 11)
- MLYCD (malonyl-CoA decarboxylase)
- MTOR (mechanistic target of rapamycin kinase)
- NEUROD1 (neuronal differentiation 1)
- NHS (NHS actin remodeling regulator)
- NSD1 (nuclear receptor binding SET domain protein 1)
- PAX4 (paired box 4)
- PCK1 (phosphoenolpyruvate carboxykinase 1)
- PDX1 (pancreatic and duodenal homeobox 1)
- PIGQ (phosphatidylinositol glycan anchor biosynthesis class Q)
- POMC (proopiomelanocortin)
- POMP (proteasome maturation protein)
- PRKAG2 (protein kinase AMP-activated non-catalytic subunit gamma 2)
- PROP1 (PROP paired-like homeobox 1)
- TBX19 (T-box transcription factor 19)
- TRIP11 (thyroid hormone receptor interactor 11)
- UCP2 (uncoupling protein 2)
- WAC (WW domain containing adaptor with coiled-coil)
- ZMPSTE24 (zinc metallopeptidase STE24)

Gene list: Neonatal Hypoglycemia
Link: https://www.disgenet.org/browser/0/1/0/C0158986
